microRNA set: Arsenite
Species: Homo sapiens
Database: miEAA, SM2miR mature

microRNAs (1):
hsa-miR-21-5p
